Organism: Rattus norvegicus
Source: Gene Ontology annotations
Aspect: molecular function
Evidence codes: IBA biological aspect of ancestor; IEA electronic annotation; IPI physical interaction; ISO sequence orthology; ISS sequence or structural similarity; NAS non-traceable author statement; TAS traceable author statement

Genes annotated directly (14):
- Aak1 (AP2 associated kinase 1): enables, ISS; ISO
- Adam17 (ADAM metallopeptidase domain 17): enables, ISS; ISO
- Atrn (attractin): enables, IBA
- Chac1 (ChaC glutathione-specific gamma-glutamylcyclotransferase 1): enables, ISS; IEA; ISO
- Dlk2: enables, IBA
- Dll1: enables, IPI with UniProtKB:O00548 PMID:10079256; IPI with UniProtKB:O00548 PMID:11823422; TAS PMID:14743446; IPI with UniProtKB:Q01705 PMID:28089369; 3 more
- Dll3: enables, TAS PMID:14743446; IPI with RGD:737367 PMID:16144902; IBA
- Dll4: enables, IBA; ISO
- Dner (delta/notch-like EGF repeat containing): enables, IBA; IEA; ISO
- Galnt11 (polypeptide N-acetylgalactosaminyltransferase 11): enables, ISS; IBA; IEA; ISO
- Jag1: enables, IPI with UniProtKB:Q01705 PMID:28089369; TAS PMID:7697721; IEA; IBA; 1 more
- Jag2: enables, NAS PMID:8948600; IEA; IBA; ISO
- Megf10 (multiple EGF-like domains 10): enables, IBA; IEA; ISO
- Sned1 (sushi, nidogen and EGF-like domains 1): enables, IBA

Genes annotated directly: enables, ISO (5):
Kctd10, Ccn3, Snw1, Egfl7, Notch4

Genes annotated directly: enables, IEA; ISO (5):
Cul3, Dtx1, Hif1an, Ncor2, Notch1

GO term: Notch binding
Binding to a Notch (N) protein, a surface receptor.
Identifier: GO:0005112
Synonyms: N binding; Notch receptor binding
Parent terms: is a signaling receptor binding
